THPP_1_NC
Homo sapiens, Probes & Drugs

Targets (7):
- HTR7 (5-hydroxytryptamine receptor 7): biochemical pActivity 6.24
- PDE10A (phosphodiesterase 10A): biochemical pActivity 6.28
- PDE11A (phosphodiesterase 11A): biochemical pActivity 5.06
- PDE4A (phosphodiesterase 4A): biochemical pActivity 5.01
- PDE5A (phosphodiesterase 5A): biochemical pActivity 5.16
- PDE6A (phosphodiesterase 6A): biochemical pActivity 4.65
- TMEM97 (transmembrane protein 97): biochemical pActivity 6.15
